# histone ubiquitin ligase activity (GO:0140852)

Organism: Homo sapiens
Source: miEAA, GO Annotations indirect mature

microRNAs (52):
hsa-let-7a-5p hsa-let-7b-5p hsa-let-7c-5p hsa-let-7d-5p hsa-let-7e-5p hsa-let-7f-5p hsa-let-7g-5p hsa-let-7i-5p hsa-miR-1247-3p hsa-miR-1277-5p hsa-miR-129-5p hsa-miR-202-3p hsa-miR-21-5p hsa-miR-335-5p hsa-miR-3606-3p hsa-miR-3622b-5p hsa-miR-3689d hsa-miR-377-5p hsa-miR-3973 hsa-miR-4252 hsa-miR-4282 hsa-miR-4458 hsa-miR-4500 hsa-miR-455-3p hsa-miR-4738-5p
hsa-miR-4793-3p hsa-miR-4795-5p hsa-miR-485-5p hsa-miR-488-3p hsa-miR-5009-3p hsa-miR-510-3p hsa-miR-5197-5p hsa-miR-520g-3p hsa-miR-520h hsa-miR-5580-3p hsa-miR-607 hsa-miR-6086 hsa-miR-6499-3p hsa-miR-6507-3p hsa-miR-6516-5p hsa-miR-665 hsa-miR-6746-5p hsa-miR-6771-5p hsa-miR-6807-5p hsa-miR-6851-5p hsa-miR-6884-5p hsa-miR-6888-5p hsa-miR-7162-3p hsa-miR-766-3p hsa-miR-7703
hsa-miR-7847-3p hsa-miR-98-5p
